familial focal epilepsy with variable foci 1
Danio rerio, Alliance of Genome Resources disease annotations

A familial focal epilepsy with variable foci that is characterized by focal seizures arising from different cortical regions in different family members and that has material basis in heterozygous mutation in the DEPDC5 gene on chromosome 22q12.

Identifier: DOID:0081421
Synonyms: FFEVF1; partial epilepsy with variable foci
Parent terms: is a familial focal epilepsy with variable foci
Evidence codes: IEA electronic annotation

Associated genes (1):
- depdc5 (DEP domain containing 5, GATOR1 subcomplex subunit): implicated via orthology, IEA based on DEPDC5 (Hsa), Iml1 (Dme)
